NEUROD2 (neuronal differentiation 2)
Homo sapiens, ChEA3 tissue library, ovary

Content: genes co-expressed with the factor in samples of this tissue

Co-expressed genes (300):
PRRG3, SINHCAFP3, RPS6KA6, ZPR1, RP11-325O24.5, PSG2, RP11-38O23.4, RP11-40H19.1, DPPA4, MAFF, KCNJ2, NPM1P40, HEPACAM, RPSAP48, LRRC69, NCALD, GDPGP1, ZNF302, KCNJ3, ZNF774, GPM6A, HTATSF1P1, PLEKHA3, MED15P1, RP11-536C10.26,
TPTEP1, CD226, NEUROD1, AC002069.5, ATAD3C, WHAMMP2, GBP1P1, CACNA1D, RP11-153M7.3, KPNA5, KCTD16, AL136097.1, ZNF442, PTTG3P, CXCL14, C3orf85, RP11-311D14.1, SULT1B1, RRN3P3, AKAP3, IGHVII-22-1, LRRC37A6P, NEK2P2, LPAR4, HSP90AA4P,
ATP6AP1L, BDP1P, RP11-77K12.5, UPF3AP2, DBF4P1, ACKR2, SYNDIG1L, KLHL33, RP11-354K4.1, BRI3BPP1, ORC4, CTD-3105H18.14, RP11-249L12.1, LLNLF-187D8.1, THUMPD1P1, KRTAP21-4P, CISH, RS1, MTND1P10, NDP, AC004158.1, ALDH7A1P1, AK2P2, RP11-44M6.3, ZNF26,
INO80C, BTBD9, PEX26, RP11-308D16.2, TRIM24, RP11-420K14.6, RP11-671E7.1, PLPPR4, RP11-986E7.2, LRRC34P1, CEACAMP6, VPS26BP1, MTCO3P31, TRGC1, IMMTP1, RP11-184I16.3, STARP1, MPRIPP1, TPH1, PRSS41, TXLNB, DNAJC30, RP11-62C3.8, RP11-409K15.1, CTB-159G17.4,
RP11-126O22.9, GRAMD4P3, CCL14, ZNF732, LIPT1P1, STAG2, HLA-J, RPL31P60, SLC22A25, CCDC42, RP11-622C24.1, RP1-224A6.8, ZC3H10, KIAA1614, RP11-6L6.2, H3C9P, RPL23AP74, C1QTNF3, HNRNPCP1, MTATP6P9, AL023875.1, MESTP3, RP11-106E7.1, CYB5R4, TMEM45A,
ELL2P1, NF1P11, RP11-24B13.2, FGF23, MLLT3, KRT18P60, RP1-274L7.4, RPL5P21, IMP3P2, RPL7P52, RP11-432M8.16, RP11-10O17.1, LIPE, RP11-524L6.2, ATXN3, PDZPH1P, LL0XNC01-221F2.2, PTGES3L, RP1-168P16.3, RP11-578F21.4, HNRNPA1P54, OR2L1P, AC006195.2, BCORP1, RPEP3,
IFT70A, GSTM3P2, SRP72P2, EI24, RP11-101E3.5, BTBD7P1, MORC4, RPL4P6, GAPDHP15, VDAC1P1, SLC60A2P1, TMEM212, PTP4A2, RP11-486M3.2, PCDH9, RPL7P49, TBL1Y, AC109829.2, ENTR1P2, AC005033.6, WDR95P, CCDC28A, TRIM60P15, NADK2, ZNF286B,
OR4R3P, RP11-526A4.1, EIF4BP6, ZNF19, PPM1N, REXO1L6P, MTCO1P28, ZNF70, SLC7A14, KCNE4, ATP10B, NDUFV3, SLC25A48, CTD-2033D24.2, ZSCAN5DP, WDPCP, RP3-468K18.7, TRPM8, RP11-1415C14.4, IGKV2-14, GPR149, AC108925.1, RP11-173M1.3, EIF4BP3, RP11-556O9.4,
LL22NC03-123E1.5, ADAM32, SLC26A8, AC002429.5, HYCC2, RAB12, AC105443.2, SPATA32, C4orf36, POLI, IGHVIII-20-2, KLLN, RP11-47I22.4, TRIM6, RPS27P25, KB-1582A10.2, ODF2L, RPS20P4, TMEM161B, RP11-62E14.2, SESN1, GMFB, SREK1, FRK, KDELR1,
ZIC3, ZNF670-ZNF695, FAM241A, CTA-963H5.5, RP11-483E23.2, ABCC9, RP11-325P15.2, MDM4, FTO, ADAD2, NDUFAF7, SLC18A1, PAQR7, CDKL1, FOXI2, RNF115, RP11-155G15.3, RP11-606M12.1, AC017081.1, AC017081.3, RP11-440J4.2, FAM227A, AL590235.1, CREG2, GLUD1P3,
TOGARAM2, RP11-454P7.3, TMEM182, RP11-1277H1.3, RP1-43O17.1, FAM228B, TTC6, XRCC2, CRPPA, PHKBP2, RP11-1319K7.1, RP11-195E2.2, LCE1A, MPTX1, MTRFR, PMM2, SAG, MARK2P10, FTMT, CFAP251, FCRL5, SLITRK5, ATP6V1C2, AC073065.3, ARHGAP28,
YBX1P10, RCN2, IDO2, SPINK9, PNPT1P2, RP4-635E18.9, CDK3, CLN5, GAPDHP55, TRIM22, SLC16A10, RP11-617J18.1, ZNF66, RP11-8H2.1, CELF4, GRK7, GLIPR1L2, RP11-628J14.1, GON4L, NKAIN3, ZNF284, MSX1, LMOD3, OR5P3, GTSF1
